abnormal ion homeostasis
Mus musculus, Mouse Genome Informatics, Mammalian Phenotype annotations of single-gene genotypes

anomaly in the processes involved in the maintenance of an internal equilibrium of charged molecules in the fluids and tissues

Identifier: MP:0001765
Parent terms: is a abnormal homeostasis
Child terms with annotated genes: abnormal copper homeostasis (15); abnormal calcium ion homeostasis (412); abnormal plasma anion gap (1); abnormal iron homeostasis (225); abnormal urine organic anion level (10); abnormal urine organic cation level (1); abnormal renal phosphate reabsorption (3); abnormal sodium ion homeostasis (245); abnormal potassium ion homeostasis (192); abnormal magnesium ion homeostasis (50); abnormal chloride level (171); abnormal erythrocyte ion transport (1); abnormal phosphate level (286); abnormal manganese homeostasis (1); abnormal choline level (6); abnormal bicarbonate homeostasis (18)
Further genes annotated only to more specific terms: 1246

Genes whose perturbation gives this phenotype (16):
- Acot12 (acyl-CoA thioesterase 12): Acot12<em1Holi>/Acot12<em1Holi> PMID:37150501
- Aldh16a1 (aldehyde dehydrogenase 16 family, member A1): Aldh16a1<tm1a(EUCOMM)Wtsi>/Aldh16a1<tm1a(EUCOMM)Wtsi> PMID:28254523
- Ank (progressive ankylosis): Ank<ank>/Ank<ank> PMID:10894769
- Anxa7 (annexin A7): Anxa7<tm1Ngl>/Anxa7<tm1Ngl> PMID:11390641; Anxa7<tm1Pll>/Anxa7<+> PMID:10570150
- Atp7a (ATPase, copper transporting, alpha polypeptide): Atp7a<Mo-blo>/Atp7a<+> PMID:6685755
- Cftr (CF transmembrane conductance regulator): Cftr<tm1Kth>/Cftr<tm1Kth> PMID:7560099
- Epb42 (erythrocyte membrane protein band 4.2): Epb42<tm1Llp>/Epb42<tm1Llp> PMID:10359562
- Fxyd4 (FXYD domain-containing ion transport regulator 4): Fxyd4<tm1Grt>/Fxyd4<tm1Grt> PMID:12167609
- Kcnj6 (potassium inwardly-rectifying channel, subfamily J, member 6): Kcnj6<wv>/Kcnj6<wv> PMID:10766925
- Nr3c2 (nuclear receptor subfamily 3, group C, member 2): Nr3c2<tm1Gsc>/Nr3c2<tm1Gsc> PMID:9689096
- P2ry2 (purinergic receptor P2Y, G-protein coupled 2): P2ry2<tm1Bhk>/P2ry2<tm1Bhk> PMID:10473605
- Slc22a14 (solute carrier family 22 (organic cation transporter), member 14): Slc22a14<em1Fjw>/Slc22a14<em1Fjw> PMID:34704967
- Slc4a4 (solute carrier family 4 (anion exchanger), member 4): Slc4a4<tm1Ges>/Slc4a4<tm1Ges> PMID:17192275
- Slc6a8 (solute carrier family 6 (neurotransmitter transporter, creatine), member 8): Slc6a8<tm1e(KOMP)Wtsi>/Y PMID:30013483
- Tfap2b (transcription factor AP-2 beta): Tfap2b<tm1Rbu>/Tfap2b<tm1Rbu> PMID:12695560
- Tsc22d3 (TSC22 domain family, member 3): Tsc22d3<tm1.2Hum>/Y PMID:22556341
